# ID regulation of gene expression

Organism: Homo sapiens
Source: Enrichr library BioPlanet 2019
Set type: genes taking part in a curated pathway
Resource: https://tripod.nih.gov/bioplanet/

Genes (20):
- ISL1 (ISL LIM homeobox 1)
- KLK3 (kallikrein related peptidase 3)
- SELE (selectin E)
- MMP2 (matrix metallopeptidase 2)
- CDKN1A (cyclin dependent kinase inhibitor 1A)
- RAG2 (recombination activating 2)
- MMP9 (matrix metallopeptidase 9)
- ICAM1 (intercellular adhesion molecule 1)
- SMARCC1 (SWI/SNF related BAF chromatin remodeling complex subunit C1)
- CDKN2A (cyclin dependent kinase inhibitor 2A)
- ARFGAP2 (ARF GTPase activating protein 2)
- GATA4 (GATA binding protein 4)
- CXCL8 (C-X-C motif chemokine ligand 8)
- THBS1 (thrombospondin 1)
- SEMA3F (semaphorin 3F)
- MYH6 (myosin heavy chain 6)
- AICDA (activation induced cytidine deaminase)
- ITGA6 (integrin subunit alpha 6)
- CXCL1 (C-X-C motif chemokine ligand 1)
- CCND1 (cyclin D1)
